Organism: Homo sapiens
Source: Human Phenotype Ontology gene annotations

Genes with this phenotype in their diseases (1):
- ZFPM2 (zinc finger protein, FOG family member 2): diaphragmatic hernia 3 (OMIM:610187, 1/1)

Phenotype: Abnormal pulmonary fissure architecture
An abnormal form or location of a pulmonary fissure.
Identifier: HP:0032992
Parent terms: is a Abnormal pulmonary fissure morphology
